Organism: Drosophila melanogaster
Source: TransmiR v3, ChIP-seq

Level 1: binding at a predicted promoter (69):
dme-mir-100 dme-mir-4984 dme-mir-3645 dme-mir-3641 dme-mir-313 dme-mir-1015 dme-mir-988 dme-mir-4957 dme-mir-281-2 dme-mir-3643 dme-mir-9372 dme-mir-4968 dme-mir-92a dme-mir-9b dme-mir-982 dme-mir-991 dme-mir-4977 dme-mir-4971 dme-mir-4954 dme-mir-992 dme-mir-9374 dme-mir-995 dme-mir-980 dme-mir-1012 dme-let-7
dme-mir-4965 dme-mir-998 dme-mir-4960 dme-mir-4967 dme-mir-967 dme-mir-999 dme-mir-11 dme-mir-3644 dme-mir-306 dme-mir-9c dme-mir-281-1 dme-mir-4940 dme-mir-966 dme-mir-2498 dme-mir-10404 dme-mir-311 dme-mir-310 dme-mir-312 dme-mir-79 dme-mir-2500 dme-mir-4974 dme-mir-4969 dme-mir-965 dme-mir-33 dme-mir-1013
dme-mir-4962 dme-mir-308 dme-mir-9377 dme-mir-13b-2 dme-mir-303 dme-mir-125 dme-mir-1003 dme-mir-193 dme-mir-4961 dme-mir-1016 dme-mir-4948 dme-mir-7 dme-mir-92b dme-mir-190 dme-mir-4953 dme-mir-2492 dme-mir-2283 dme-mir-4949 dme-mir-9380

Transcription factor: Sin3A
